Organism: Gallus gallus
Source: Gene Ontology annotations
Aspect: biological process
Evidence codes: IBA biological aspect of ancestor; IEA electronic annotation

Genes annotated directly (4):
- KIF24 (kinesin family member 24): involved in, IBA; IEA
- KIF2B (kinesin family member 2B): involved in, IBA; IEA
- KIF18A (kinesin family member 18A): involved in, IBA; IEA
- KIF18B (kinesin family member 18B): involved in, IEA; IBA

Genes annotated directly: involved in, IBA (7):
A0A8V0ZR02 KATNB1 NCKAP5 STMN1 STMN2 STMN3 STMN4

Further genes annotated to more specific terms (2):
- CCSAP (centriole, cilia and spindle associated protein)
- KIF19 (kinesin family member 19)

GO term: microtubule depolymerization
The removal of tubulin heterodimers from one or both ends of a microtubule.
Identifier: GO:0007019
Synonyms: microtubule disassembly; microtubule shortening
Parent terms: is a microtubule polymerization or depolymerization; is a protein depolymerization; is a supramolecular fiber organization
Child terms with annotated genes: cytoplasmic microtubule depolymerization (1); plus-end specific microtubule depolymerization (1); mitotic spindle microtubule depolymerization (1)
